Organism: Homo sapiens
Source: miEAA, NPInter mature

microRNAs (4):
- hsa-miR-361-3p
- hsa-miR-455-3p
- hsa-miR-19b-1-5p
- hsa-miR-31-5p

microRNA set: NONHSAG033656
